# Elevated expression in Neutrophil progenitors (cell type) (part 2 of 2)

Organism: Homo sapiens
Source: Human Protein Atlas

Genes, continued:
- LARP4B: (cell type enhanced, 652.3 nCPM)
- LAT2: (cell type enhanced, 75.1 nCPM)
- LBR: (group enriched, 749.5 nCPM)
- LCE5A: (cell type enhanced, 1.3 nCPM)
- LCN2: (cell type enhanced, 3018.0 nCPM)
- LCP1: (cell type enhanced, 1996.1 nCPM)
- LEMD3: (cell type enhanced, 245.6 nCPM)
- LILRA2: (cell type enhanced, 4.2 nCPM)
- LILRB2: (cell type enhanced, 5.3 nCPM)
- LIN54: (cell type enhanced, 191.4 nCPM)
- LIN7A: (cell type enhanced, 687.2 nCPM)
- LMBR1 (limb development membrane protein 1): (cell type enhanced, 627.8 nCPM)
- LMNB1: (cell type enhanced, 112.0 nCPM)
- LNPEP: (cell type enhanced, 403.6 nCPM)
- LNPK: (cell type enhanced, 339.9 nCPM)
- LOXHD1: (cell type enhanced, 147.6 nCPM)
- LOXL3: (cell type enhanced, 30.9 nCPM)
- LPCAT2: (cell type enhanced, 539.1 nCPM)
- LPGAT1: (cell type enhanced, 706.6 nCPM)
- LRFN1: (cell type enhanced, 7.4 nCPM)
- LRMDA: (cell type enhanced, 1677.8 nCPM)
- LRRC25: (cell type enhanced, 27.6 nCPM)
- LSP1: (cell type enhanced, 16.4 nCPM)
- LST1: (cell type enhanced, 120.2 nCPM)
- LTA4H: (cell type enhanced, 497.5 nCPM)
- LTF (lactotransferrin): (cell type enhanced, 6129.2 nCPM)
- LY75-CD302: (cell type enhanced, 4.3 nCPM)
- LYST: (cell type enhanced, 1647.3 nCPM)
- MACIR: (cell type enhanced, 91.2 nCPM)
- MANBA: (cell type enhanced, 569.7 nCPM)
- MAP2K1: (cell type enhanced, 560.0 nCPM)
- MAPK1: (cell type enhanced, 707.3 nCPM)
- MAPK14: (group enriched, 1492.2 nCPM)
- MBNL1 (muscleblind like splicing regulator 1): (cell type enhanced, 3513.4 nCPM)
- MBOAT2: (cell type enhanced, 666.9 nCPM)
- MCM10: (cell type enhanced, 22.1 nCPM)
- MCM2: (cell type enhanced, 30.1 nCPM)
- MCM6: (cell type enhanced, 58.3 nCPM)
- MCTP1: (cell type enhanced, 1058.0 nCPM)
- MCTP2: (cell type enhanced, 1213.4 nCPM)
- MCU: (cell type enhanced, 1471.2 nCPM)
- MED13L: (cell type enhanced, 2228.8 nCPM)
- MEGF9: (cell type enhanced, 1339.0 nCPM)
- MELK: (cell type enhanced, 44.3 nCPM)
- MGAM (maltase-glucoamylase): (cell type enhanced, 152.9 nCPM)
- MGAT4A: (cell type enhanced, 259.4 nCPM)
- MICAL1: (cell type enhanced, 85.3 nCPM)
- MIER1: (cell type enhanced, 673.1 nCPM)
- MIS18BP1: (cell type enhanced, 414.7 nCPM)
- MKI67: (cell type enhanced, 203.8 nCPM)
- MLC1: (cell type enhanced, 44.4 nCPM)
- MLKL: (cell type enhanced, 74.8 nCPM)
- MLNR: (cell type enhanced, 1.8 nCPM)
- MMP27: (cell type enhanced, 8.8 nCPM)
- MMP8: (group enriched, 2301.1 nCPM)
- MMP9: (group enriched, 1633.8 nCPM)
- MMS22L: (cell type enhanced, 158.9 nCPM)
- MNDA: (cell type enhanced, 2911.0 nCPM)
- MOSPD2: (cell type enhanced, 108.0 nCPM)
- MPO: (group enriched, 2271.8 nCPM)
- MPP7: (cell type enhanced, 655.5 nCPM)
- MS4A3: (group enriched, 28.8 nCPM)
- MS4A4A: (cell type enhanced, 86.9 nCPM)
- MSL3: (cell type enhanced, 100.3 nCPM)
- MSN: (cell type enhanced, 510.8 nCPM)
- MSRB1: (cell type enhanced, 228.1 nCPM)
- MSRB3: (cell type enhanced, 391.7 nCPM)
- MTF1: (group enriched, 235.7 nCPM)
- MTMR3: (group enriched, 1205.0 nCPM)
- MTMR6: (cell type enhanced, 148.2 nCPM)
- MXD3: (cell type enhanced, 46.2 nCPM)
- MYB: (cell type enhanced, 215.4 nCPM)
- MYBL2: (cell type enhanced, 44.9 nCPM)
- MYD88: (cell type enhanced, 61.8 nCPM)
- MYH9 (myosin heavy chain 9): (cell type enhanced, 1041.5 nCPM)
- MYO1F: (cell type enhanced, 872.9 nCPM)
- MYO1G: (cell type enhanced, 47.6 nCPM)
- MYO5A: (cell type enhanced, 389.4 nCPM)
- MYO9B (myosin IXB): (cell type enhanced, 407.5 nCPM)
- NADK: (group enriched, 191.4 nCPM)
- NAV3: (cell type enhanced, 1803.9 nCPM)
- NBEAL2: (cell type enhanced, 116.9 nCPM)
- NCAPD2: (cell type enhanced, 126.5 nCPM)
- NCAPG: (cell type enhanced, 63.5 nCPM)
- NCAPG2: (cell type enhanced, 127.5 nCPM)
- NCAPH: (cell type enhanced, 42.4 nCPM)
- NCF1: (group enriched, 68.7 nCPM)
- NCF4: (group enriched, 226.8 nCPM)
- NCKAP1L: (cell type enhanced, 263.0 nCPM)
- NCOA2 (nuclear receptor coactivator 2): (cell type enhanced, 1361.0 nCPM)
- NDC80: (cell type enhanced, 50.2 nCPM)
- NEDD1: (cell type enhanced, 116.1 nCPM)
- NEDD4: (cell type enhanced, 219.6 nCPM)
- NEIL3: (cell type enhanced, 74.5 nCPM)
- NFE2: (cell type enhanced, 80.8 nCPM)
- NFKBID: (cell type enhanced, 154.6 nCPM)
- NFYA: (cell type enhanced, 86.8 nCPM)
- NHLH1: (cell type enhanced, 1.9 nCPM)
- NIN: (cell type enhanced, 451.7 nCPM)
- NINJ2: (cell type enhanced, 56.8 nCPM)
- NKG7: (cell type enhanced, 376.1 nCPM)
- NLRC4: (group enriched, 320.1 nCPM)
- NLRC5: (cell type enhanced, 215.2 nCPM)
- NLRP12: (group enriched, 127.1 nCPM)
- NMI: (cell type enhanced, 113.3 nCPM)
- NOCT: (cell type enhanced, 236.4 nCPM)
- NPTN: (cell type enhanced, 443.1 nCPM)
- NRF1: (cell type enhanced, 381.1 nCPM)
- NSMCE2: (cell type enhanced, 833.4 nCPM)
- NSUN5: (cell type enhanced, 109.7 nCPM)
- NT5C2: (cell type enhanced, 1125.7 nCPM)
- NT5DC3 (5'-nucleotidase domain containing 3): (cell type enhanced, 160.5 nCPM)
- NTNG2: (cell type enhanced, 167.8 nCPM)
- NTSR1: (cell type enhanced, 5.0 nCPM)
- NXPE3: (cell type enhanced, 88.9 nCPM)
- OIT3: (cell type enhanced, 6.3 nCPM)
- OLFM4: (cell type enhanced, 3094.3 nCPM)
- OLR1: (group enriched, 192.1 nCPM)
- OR52N2: (cell type enhanced, 1.3 nCPM)
- OR6N1: (cell type enriched, 39.7 nCPM)
- OR6N2: (cell type enriched, 5.7 nCPM)
- ORAI2: (cell type enhanced, 241.1 nCPM)
- ORC1 (origin recognition complex subunit 1): (cell type enhanced, 30.1 nCPM)
- OSCAR: (cell type enhanced, 20.0 nCPM)
- OSTF1: (cell type enhanced, 358.2 nCPM)
- OTOP1: (cell type enhanced, 1.9 nCPM)
- OTULINL: (cell type enhanced, 295.9 nCPM)
- P2RX1: (cell type enhanced, 180.1 nCPM)
- P2RY13: (cell type enhanced, 165.6 nCPM)
- P2RY2: (cell type enhanced, 19.8 nCPM)
- P2RY8 (P2Y receptor family member 8): (cell type enhanced, 255.9 nCPM)
- PADI2: (cell type enhanced, 82.2 nCPM)
- PADI4: (group enriched, 215.0 nCPM)
- PAG1: (cell type enhanced, 1964.4 nCPM)
- PARP4: (cell type enhanced, 350.1 nCPM)
- PARP8: (cell type enhanced, 717.1 nCPM)
- PARPBP (PARP1 binding protein): (cell type enhanced, 72.0 nCPM)
- PARVG: (cell type enhanced, 95.1 nCPM)
- PAXBP1: (cell type enhanced, 255.1 nCPM)
- PCMT1: (cell type enhanced, 536.6 nCPM)
- PCSK9: (cell type enhanced, 6.0 nCPM)
- PDE1B: (cell type enhanced, 20.1 nCPM)
- PDE4D: (cell type enhanced, 5306.2 nCPM)
- PDZD8: (cell type enhanced, 1267.1 nCPM)
- PEAK3: (cell type enhanced, 19.8 nCPM)
- PECR: (cell type enhanced, 116.9 nCPM)
- PFKFB2: (cell type enhanced, 247.2 nCPM)
- PFKFB4: (cell type enhanced, 102.2 nCPM)
- PGD: (cell type enhanced, 928.6 nCPM)
- PGLYRP1: (group enriched, 1143.2 nCPM)
- PHC3: (cell type enhanced, 498.5 nCPM)
- PHF20L1: (cell type enhanced, 540.0 nCPM)
- PIAS1: (cell type enhanced, 1313.0 nCPM)
- PIGB: (cell type enhanced, 89.2 nCPM)
- PIK3AP1: (cell type enhanced, 347.0 nCPM)
- PIK3CB: (cell type enhanced, 574.8 nCPM)
- PIK3CD: (cell type enhanced, 340.8 nCPM)
- PIK3CG: (cell type enhanced, 331.3 nCPM)
- PIK3R5: (cell type enhanced, 279.0 nCPM)
- PIK3R6: (cell type enhanced, 20.9 nCPM)
- PIKFYVE: (cell type enhanced, 348.9 nCPM)
- PIP4P2: (cell type enhanced, 500.9 nCPM)
- PIWIL4: (cell type enhanced, 161.9 nCPM)
- PLA2G4A: (cell type enhanced, 270.1 nCPM)
- PLAC8: (cell type enhanced, 486.0 nCPM)
- PLBD1: (cell type enhanced, 1093.6 nCPM)
- PLCB2: (cell type enhanced, 42.1 nCPM)
- PLD1: (cell type enhanced, 500.1 nCPM)
- PLEKHA2: (cell type enhanced, 344.6 nCPM)
- PLK4: (cell type enhanced, 32.2 nCPM)
- PLPPR3: (cell type enhanced, 19.9 nCPM)
- PLSCR1: (cell type enhanced, 470.1 nCPM)
- POLE (DNA polymerase epsilon, catalytic subunit): (cell type enhanced, 125.6 nCPM)
- POLQ: (cell type enhanced, 109.8 nCPM)
- PPEF1: (cell type enhanced, 28.2 nCPM)
- PPIP5K2: (cell type enhanced, 288.2 nCPM)
- PPM1M: (cell type enhanced, 41.5 nCPM)
- PPP1R12A (protein phosphatase 1 regulatory subunit 12A): (cell type enhanced, 1425.0 nCPM)
- PPP1R3D: (cell type enhanced, 52.9 nCPM)
- PPP2R5A: (cell type enhanced, 631.6 nCPM)
- PRAM1: (cell type enhanced, 397.3 nCPM)
- PRDM2: (cell type enhanced, 516.4 nCPM)
- PRDM5: (cell type enhanced, 163.6 nCPM)
- PRKAA1: (cell type enhanced, 279.8 nCPM)
- PRKCB: (cell type enhanced, 1343.3 nCPM)
- PRR11: (cell type enhanced, 17.3 nCPM)
- PRRT4: (group enriched, 22.3 nCPM)
- PRSS57: (cell type enhanced, 57.9 nCPM)
- PRTN3: (group enriched, 339.3 nCPM)
- PSEN1: (cell type enhanced, 647.4 nCPM)
- PSTPIP1: (cell type enhanced, 128.8 nCPM)
- PSTPIP2 (proline-serine-threonine phosphatase interacting protein 2): (cell type enhanced, 676.4 nCPM)
- PTAFR: (cell type enhanced, 117.1 nCPM)
- PTBP2: (cell type enhanced, 754.6 nCPM)
- PTBP3: (cell type enhanced, 647.2 nCPM)
- PTDSS1: (cell type enhanced, 180.1 nCPM)
- PTGER2: (cell type enhanced, 49.1 nCPM)
- PTK2B: (cell type enhanced, 771.7 nCPM)
- PTPN12: (cell type enhanced, 661.6 nCPM)
- PTPN22: (cell type enhanced, 554.8 nCPM)
- PTPN6: (cell type enhanced, 209.5 nCPM)
- PTPN7: (cell type enhanced, 118.2 nCPM)
- PTPRE: (cell type enhanced, 511.4 nCPM)
- PTPRJ: (cell type enhanced, 1712.9 nCPM)
- PTX3: (cell type enhanced, 185.4 nCPM)
- PXK: (cell type enhanced, 256.0 nCPM)
- PYGL: (cell type enhanced, 732.1 nCPM)
- QTMAN: (cell type enhanced, 506.4 nCPM)
- RAB11FIP2: (cell type enhanced, 182.2 nCPM)
- RAB19: (cell type enhanced, 57.6 nCPM)
- RAB27A: (cell type enhanced, 1540.7 nCPM)
- RAB31 (RAB31, member RAS oncogene family): (cell type enhanced, 1343.1 nCPM)
- RAB33B: (cell type enhanced, 64.6 nCPM)
- RAB3D: (cell type enhanced, 47.9 nCPM)
- RAB44: (cell type enhanced, 88.3 nCPM)
- RAB8B (RAB8B, member RAS oncogene family): (cell type enhanced, 573.5 nCPM)
- RAC2: (cell type enhanced, 399.4 nCPM)
- RACGAP1: (cell type enhanced, 66.2 nCPM)
- RAD51AP1: (cell type enhanced, 36.5 nCPM)
- RALB: (cell type enhanced, 232.8 nCPM)
- RALGAPA2: (cell type enhanced, 1427.0 nCPM)
- RANBP9: (cell type enhanced, 470.7 nCPM)
- RAP1A: (cell type enhanced, 655.7 nCPM)
- RAP1GAP2: (cell type enhanced, 412.5 nCPM)
- RASA2: (cell type enhanced, 680.9 nCPM)
- RASAL3: (cell type enhanced, 64.6 nCPM)
- RASSF2: (cell type enhanced, 424.5 nCPM)
- RASSF5: (cell type enhanced, 121.8 nCPM)
- RBFOX1 (RNA binding fox-1 homolog 1): (cell type enhanced, 1675.6 nCPM)
- RBL1: (cell type enhanced, 141.8 nCPM)
- RCOR1: (cell type enhanced, 998.0 nCPM)
- RCSD1: (cell type enhanced, 377.2 nCPM)
- RELL1: (cell type enhanced, 477.4 nCPM)
- RETN: (cell type enriched, 3157.4 nCPM)
- RFLNB (refilin B): (cell type enhanced, 10.3 nCPM)
- RFWD3: (cell type enhanced, 119.7 nCPM)
- RFX8: (cell type enhanced, 18.1 nCPM)
- RGCC: (cell type enhanced, 439.7 nCPM)
- RGL4: (group enriched, 327.0 nCPM)
- RGS19: (cell type enhanced, 128.7 nCPM)
- RHOG: (cell type enhanced, 297.3 nCPM)
- RHOH: (cell type enhanced, 221.3 nCPM)
- RIN3: (cell type enhanced, 504.8 nCPM)
- RIOK3: (cell type enhanced, 787.9 nCPM)
- RNASE2: (group enriched, 591.6 nCPM)
- RNASE3 (ribonuclease A family member 3): (group enriched, 283.9 nCPM)
- RNF144B: (cell type enhanced, 507.8 nCPM)
- RNF166: (cell type enhanced, 70.5 nCPM)
- RNF24: (group enriched, 1078.4 nCPM)
- RNGTT: (cell type enhanced, 425.2 nCPM)
- ROCK1: (cell type enhanced, 966.9 nCPM)
- RP2: (cell type enhanced, 261.9 nCPM)
- RRAGD: (cell type enhanced, 165.2 nCPM)
- RRM2: (cell type enhanced, 279.3 nCPM)
- RRP12: (cell type enhanced, 288.4 nCPM)
- RSBN1: (cell type enhanced, 209.7 nCPM)
- RTF2: (cell type enhanced, 272.2 nCPM)
- RTN3: (cell type enhanced, 1342.1 nCPM)
- RUNX1: (cell type enhanced, 1514.5 nCPM)
- S100A12: (cell type enhanced, 4217.6 nCPM)
- S1PR4: (cell type enhanced, 88.5 nCPM)
- SAMD9L: (cell type enhanced, 84.8 nCPM)
- SASH3 (SAM and SH3 domain containing 3): (cell type enhanced, 97.2 nCPM)
- SCN5A: (cell type enhanced, 68.2 nCPM)
- SELPLG: (cell type enhanced, 59.0 nCPM)
- SERPINB1: (cell type enhanced, 1114.7 nCPM)
- SERPINB10: (cell type enriched, 132.0 nCPM)
- SFXN1: (cell type enhanced, 246.2 nCPM)
- SGTB: (cell type enhanced, 63.1 nCPM)
- SH2D3C: (cell type enhanced, 51.4 nCPM)
- SH3KBP1: (cell type enhanced, 864.8 nCPM)
- SHCBP1: (cell type enhanced, 95.1 nCPM)
- SHISAL2A: (cell type enhanced, 22.0 nCPM)
- SHOC2: (cell type enhanced, 550.1 nCPM)
- SIGLEC14 (sialic acid binding Ig like lectin 14): (cell type enhanced, 1.0 nCPM)
- SIGLEC5: (group enriched, 133.1 nCPM)
- SIGLEC9: (cell type enhanced, 18.5 nCPM)
- SIPA1: (cell type enhanced, 87.9 nCPM)
- SIRPA: (cell type enhanced, 183.4 nCPM)
- SIRPB1: (cell type enhanced, 3.9 nCPM)
- SIRPB2: (cell type enhanced, 85.7 nCPM)
- SIRT5: (cell type enhanced, 125.8 nCPM)
- SKAP2: (cell type enhanced, 903.7 nCPM)
- SLC15A2: (cell type enhanced, 114.6 nCPM)
- SLC22A15: (cell type enhanced, 653.5 nCPM)
- SLC22A16: (cell type enhanced, 45.1 nCPM)
- SLC25A40: (cell type enhanced, 233.2 nCPM)
- SLC26A8: (group enriched, 104.7 nCPM)
- SLC28A3 (solute carrier family 28 member 3): (cell type enhanced, 39.6 nCPM)
- SLC2A3: (cell type enhanced, 528.2 nCPM)
- SLC2A5 (solute carrier family 2 member 5): (cell type enhanced, 80.2 nCPM)
- SLC36A1: (cell type enhanced, 70.9 nCPM)
- SLC36A4 (solute carrier family 36 member 4): (cell type enhanced, 490.8 nCPM)
- SLC39A11: (cell type enhanced, 637.1 nCPM)
- SLC49A4: (cell type enhanced, 258.0 nCPM)
- SLC51A: (cell type enhanced, 66.5 nCPM)
- SLC71A2: (cell type enhanced, 443.2 nCPM)
- SLC9A8: (group enriched, 346.4 nCPM)
- SLCO4C1: (cell type enhanced, 285.9 nCPM)
- SLFN13: (cell type enhanced, 59.6 nCPM)
- SMC4 (structural maintenance of chromosomes 4): (cell type enhanced, 271.7 nCPM)
- SNRK: (cell type enhanced, 301.2 nCPM)
- SNX10: (cell type enhanced, 286.0 nCPM)
- SNX20: (cell type enhanced, 31.3 nCPM)
- SORL1: (cell type enhanced, 1032.7 nCPM)
- SORT1 (sortilin 1): (cell type enhanced, 440.2 nCPM)
- SOS2: (cell type enhanced, 882.5 nCPM)
- SOWAHD: (cell type enhanced, 6.7 nCPM)
- SP100: (cell type enhanced, 538.4 nCPM)
- SP3: (cell type enhanced, 449.6 nCPM)
- SPAST (spastin): (cell type enhanced, 161.5 nCPM)
- SPI1: (cell type enhanced, 394.2 nCPM)
- SPINK8: (cell type enhanced, 13.1 nCPM)
- SPN: (cell type enhanced, 2.7 nCPM)
- SPNS3: (cell type enhanced, 57.6 nCPM)
- SPOPL: (cell type enhanced, 297.8 nCPM)
- SPRY3: (cell type enhanced, 202.8 nCPM)
- SPTLC2: (cell type enhanced, 656.0 nCPM)
- SQOR: (cell type enhanced, 148.6 nCPM)
- SRGN: (cell type enhanced, 8529.6 nCPM)
- SRPK1: (cell type enhanced, 707.8 nCPM)
- SSH2: (cell type enhanced, 1867.7 nCPM)
- ST6GALNAC3: (cell type enhanced, 1412.7 nCPM)
- ST8SIA4: (cell type enhanced, 204.3 nCPM)
- STAG2: (cell type enhanced, 617.6 nCPM)
- STAM: (cell type enhanced, 214.9 nCPM)
- STIL (STIL centriolar assembly protein): (cell type enhanced, 59.9 nCPM)
- STIM1: (cell type enhanced, 769.5 nCPM)
- STIMATE-MUSTN1: (cell type enhanced, 1.0 nCPM)
- STK10: (cell type enhanced, 459.1 nCPM)
- STK17B: (cell type enhanced, 1111.7 nCPM)
- STK26 (serine/threonine kinase 26): (cell type enhanced, 191.6 nCPM)
- STK38: (cell type enhanced, 496.7 nCPM)
- STK38L (serine/threonine kinase 38 like): (cell type enhanced, 308.5 nCPM)
- STK4: (cell type enhanced, 625.0 nCPM)
- STOM: (cell type enhanced, 1252.5 nCPM)
- STT3B: (cell type enhanced, 429.0 nCPM)
- STX11: (cell type enhanced, 391.4 nCPM)
- STX3: (cell type enhanced, 281.6 nCPM)
- STXBP2: (cell type enhanced, 300.6 nCPM)
- STXBP5: (cell type enhanced, 1587.5 nCPM)
- SUCNR1: (cell type enhanced, 74.9 nCPM)
- SUCO: (cell type enhanced, 728.7 nCPM)
- SULT1B1: (cell type enhanced, 90.1 nCPM)
- SUSD3: (cell type enhanced, 77.6 nCPM)
- SVIL: (cell type enhanced, 1240.2 nCPM)
- SYK: (cell type enhanced, 1148.4 nCPM)
- SYNE1: (cell type enhanced, 2087.1 nCPM)
- SYNJ1: (cell type enhanced, 404.2 nCPM)
- TACC3: (cell type enhanced, 101.5 nCPM)
- TAFA2: (cell type enhanced, 752.8 nCPM)
- TANK: (cell type enhanced, 740.5 nCPM)
- TAOK3: (cell type enhanced, 998.5 nCPM)
- TAPT1: (cell type enhanced, 230.0 nCPM)
- TARM1: (cell type enriched, 3.7 nCPM)
- TARP: (cell type enhanced, 35.7 nCPM)
- TASL (TLR adaptor interacting with endolysosomal SLC15A4): (cell type enhanced, 32.5 nCPM)
- TBC1D10C: (cell type enhanced, 64.9 nCPM)
- TBC1D2B: (cell type enhanced, 180.3 nCPM)
- TBXAS1: (cell type enhanced, 401.9 nCPM)
- TCN1: (cell type enhanced, 343.8 nCPM)
- TCP11L2: (cell type enhanced, 133.5 nCPM)
- TDRD9: (cell type enhanced, 84.5 nCPM)
- TEC: (cell type enhanced, 153.3 nCPM)
- TENT5A: (cell type enhanced, 508.0 nCPM)
- TET2 (tet methylcytosine dioxygenase 2): (cell type enhanced, 630.4 nCPM)
- TEX2: (cell type enhanced, 254.7 nCPM)
- TFEC: (cell type enhanced, 81.4 nCPM)
- TGFBR1: (cell type enhanced, 220.0 nCPM)
- THEMIS2: (cell type enhanced, 75.7 nCPM)
- TICRR: (cell type enhanced, 14.2 nCPM)
- TKT: (cell type enhanced, 804.2 nCPM)
- TLE4: (cell type enhanced, 901.6 nCPM)
- TLR1: (cell type enhanced, 58.5 nCPM)
- TM6SF1: (cell type enhanced, 85.3 nCPM)
- TMC8 (transmembrane channel like 8): (cell type enhanced, 102.7 nCPM)
- TMEM131L: (cell type enhanced, 618.1 nCPM)
- TMEM154: (cell type enhanced, 394.9 nCPM)
- TMEM170B: (cell type enhanced, 274.8 nCPM)
- TMEM63A: (cell type enhanced, 158.1 nCPM)
- TMEM71: (cell type enhanced, 280.5 nCPM)
- TNFAIP6: (cell type enhanced, 168.5 nCPM)
- TNFAIP8: (cell type enhanced, 2117.5 nCPM)
- TNFSF13B: (cell type enhanced, 133.3 nCPM)
- TNPO3: (cell type enhanced, 430.1 nCPM)
- TOP2A: (cell type enhanced, 176.4 nCPM)
- TOPBP1 (DNA topoisomerase II binding protein 1): (cell type enhanced, 204.0 nCPM)
- TOR1AIP1: (cell type enhanced, 288.8 nCPM)
- TPM3: (cell type enhanced, 866.2 nCPM)
- TPX2: (cell type enhanced, 112.3 nCPM)
- TRAF3IP3 (TRAF3 interacting protein 3): (cell type enhanced, 152.8 nCPM)
- TREML2: (cell type enhanced, 9.3 nCPM)
- TRGC1: (cell type enhanced, 6.2 nCPM)
- TRGC2: (cell type enhanced, 36.4 nCPM)
- TRIQK: (cell type enhanced, 164.8 nCPM)
- TRPM2: (cell type enhanced, 136.3 nCPM)
- TRPM6: (cell type enhanced, 137.7 nCPM)
- TSPAN2: (cell type enhanced, 204.9 nCPM)
- TSPAN32: (cell type enhanced, 24.1 nCPM)
- TSPO: (cell type enhanced, 1082.3 nCPM)
- TTK: (cell type enhanced, 46.0 nCPM)
- UBE2D1: (cell type enhanced, 250.4 nCPM)
- UGCG: (cell type enhanced, 1446.9 nCPM)
- UGT3A2: (cell type enhanced, 2.7 nCPM)
- UHRF1 (ubiquitin like with PHD and ring finger domains 1): (cell type enhanced, 40.5 nCPM)
- UHRF2: (cell type enhanced, 376.2 nCPM)
- UNC13D (unc-13 homolog D): (cell type enhanced, 101.3 nCPM)
- USP15: (cell type enhanced, 1325.1 nCPM)
- USP3: (cell type enhanced, 628.7 nCPM)
- VASP: (cell type enhanced, 496.9 nCPM)
- VAV1: (cell type enhanced, 284.4 nCPM)
- VAV3: (cell type enhanced, 581.1 nCPM)
- VCPIP1: (cell type enhanced, 109.6 nCPM)
- VEPH1: (cell type enhanced, 158.0 nCPM)
- VNN1: (group enriched, 477.7 nCPM)
- VPS54: (cell type enhanced, 581.3 nCPM)
- VPS8: (cell type enhanced, 461.3 nCPM)
- VRK1: (cell type enhanced, 331.0 nCPM)
- VSIR: (cell type enhanced, 269.3 nCPM)
- VSTM1: (cell type enhanced, 40.2 nCPM)
- WAS: (cell type enhanced, 144.3 nCPM)
- WASHC4: (cell type enhanced, 374.1 nCPM)
- WDFY3: (cell type enhanced, 878.7 nCPM)
- WDFY4 (WDFY family member 4): (cell type enhanced, 84.6 nCPM)
- WDHD1: (cell type enhanced, 56.1 nCPM)
- WDR76: (cell type enhanced, 65.3 nCPM)
- WIPF1: (cell type enhanced, 473.6 nCPM)
- WTAP: (cell type enhanced, 640.9 nCPM)
- WWP2: (cell type enhanced, 339.9 nCPM)
- XKR5: (cell type enhanced, 2.2 nCPM)
- XRCC4: (cell type enhanced, 211.4 nCPM)
- YPEL5: (cell type enhanced, 549.6 nCPM)
- YTHDF3: (cell type enhanced, 407.3 nCPM)
- ZAP70: (cell type enhanced, 10.4 nCPM)
- ZBTB11: (cell type enhanced, 163.7 nCPM)
- ZBTB34: (cell type enhanced, 35.7 nCPM)
- ZC3H11C (zinc finger CCCH-type containing 11C): (cell type enhanced, 4.8 nCPM)
- ZDHHC13: (cell type enhanced, 172.3 nCPM)
- ZDHHC17: (cell type enhanced, 250.8 nCPM)
- ZFP92 (ZFP92 zinc finger protein): (cell type enhanced, 8.0 nCPM)
- ZGRF1: (cell type enhanced, 63.2 nCPM)
- ZNF230: (cell type enhanced, 18.6 nCPM)
- ZNF367: (cell type enhanced, 75.9 nCPM)
- ZNF385D: (cell type enhanced, 760.2 nCPM)
- ZNF394: (cell type enhanced, 164.7 nCPM)
- ZNF407: (cell type enhanced, 545.1 nCPM)
- ZNF516: (cell type enhanced, 334.0 nCPM)
- ZNF770: (cell type enhanced, 132.2 nCPM)
- ZRANB1 (zinc finger RANBP2-type containing 1): (cell type enhanced, 220.1 nCPM)
